amino acid export across plasma membrane
Saccharomyces cerevisiae S288C, Gene Ontology annotations

The directed movement of amino acids from inside of a cell, across the plasma membrane and into the extracellular region.

Identifier: GO:0032973
Synonyms: amino acid efflux
Parent terms: is a amino acid transmembrane transport; is a export across plasma membrane
Aspect: biological process
Evidence codes: IGI genetic interaction; IMP mutant phenotype

Genes annotated directly (3):
- QDR2 (cation transporter): involved in, IMP PMID:34887841
- AQR1 (Aqr1p): involved in, IGI with AGP1 PMID:15590823; IGI with GAP1 PMID:15590823; IGI with GNP1 PMID:15590823; IMP PMID:15590823; 1 more
- QDR3 (Qdr3p): involved in, IMP PMID:34887841
